Gene set: PMC4287430 F1
Species: Homo sapiens
Database: Enrichr library PFOCR Pathways 2023
Study: PMC4287430
Set type: genes read from a pathway figure of a published paper
Resource: https://pfocr.wikipathways.org/

Genes (13):
- CS (citrate synthase)
- DCT (dopachrome tautomerase)
- FH (fumarate hydratase)
- FLNB (filamin B)
- GPI (glucose-6-phosphate isomerase)
- LAT (linker for activation of T cells)
- LPA (lipoprotein(a))
- OGDH (oxoglutarate dehydrogenase)
- OMP (olfactory marker protein)
- PIGQ (phosphatidylinositol glycan anchor biosynthesis class Q)
- PSD (pleckstrin and Sec7 domain containing)
- PYGL (glycogen phosphorylase L)
- RPE (ribulose-5-phosphate-3-epimerase)
